helical cuticle WBPhenotype:0001516
Caenorhabditis elegans, WormEnrichr library Phenotypes WormBase 2018

Set type: genes associated with a phenotype

Genes (11):
dpy-10, dpy-2, dpy-3, dpy-7, dpy-8, rol-1, rol-3, rol-6, sqt-1, sqt-2, sqt-3
